NEAT1
Homo sapiens, miEAA, miRTarBase mature

microRNAs (2):
hsa-miR-124-3p, hsa-miR-449b-5p
